Organism: Homo sapiens
Source: DisGeNET, all sources
Class: Neoplastic Process

Score below 0.1, mostly text-mined (13):
- AIRE (autoimmune regulator)
- CDK4 (cyclin dependent kinase 4)
- CDKN2A (cyclin dependent kinase inhibitor 2A)
- ERBB2 (erb-b2 receptor tyrosine kinase 2)
- IGF1 (insulin like growth factor 1)
- MDM2 (MDM2 proto-oncogene)
- MAPK3 (mitogen-activated protein kinase 3)
- RFC1 (replication factor C subunit 1)
- SLC19A1 (solute carrier family 19 member 1)
- STAT3 (signal transducer and activator of transcription 3)
- TP53 (tumor protein p53)
- IMP3 (IMP U3 small nucleolar ribonucleoprotein 3)
- COL18A1 (collagen type XVIII alpha 1 chain)

Disease: Intracortical osteosarcoma
UMLS: C1266166
